microglial cell activation
Danio rerio, FishEnrichr library Phenotype GeneRIF Predicted zscore

Set type: genes predicted for the term from their co-expression with genes already linked to it

Genes (92):
- acvrl1 (activin A receptor like type 1)
- ahr2 (aryl hydrocarbon receptor 2)
- anxa3a (annexin A3a)
- anxa4 (annexin A4)
- aqp3a (aquaporin 3a)
- ar (androgen receptor)
- atp1a1a.2 (ATPase Na+/K+ transporting subunit alpha 1a, tandem duplicate 2)
- cav1 (caveolin 1)
- cavin1b (caveolae associated protein 1b)
- ccl25b (C-C motif chemokine ligand 25b)
- cd2ap (CD2 associated protein)
- cfl1l (cofilin 1 (non-muscle), like)
- cisha (cytokine inducible SH2 containing protein a)
- cldnb (claudin b)
- cldne (claudin e)
- cnn2 (calponin 2)
- col1a1b (collagen, type I, alpha 1b)
- creb3l2 (cAMP responsive element binding protein 3 like 2)
- ctsk (cathepsin K)
- cxcl8b.1 (C-X-C motif chemokine ligand 8b, tandem duplicate 1)
- dlx3b (distal-less homeobox 3b)
- egfra (epidermal growth factor receptor a (erythroblastic leukemia viral (v-erb-b) oncogene homolog, avian))
- erbb3a (erb-b2 receptor tyrosine kinase 3a)
- erbb3b (erb-b2 receptor tyrosine kinase 3b)
- foxc1b (forkhead box C1b)
- foxi3a (forkhead box I3a)
- foxq1a (forkhead box Q1a)
- foxq1b (forkhead box Q1b)
- gadd45aa (growth arrest and DNA damage inducible alpha a)
- gcm2 (GCM transcription factor 2)
- gna12a (G protein subunit alpha 12a)
- grhl1 (grainyhead like transcription factor 1)
- grna (granulin a)
- hmgcs1 (3-hydroxy-3-methylglutaryl-CoA synthase 1 (soluble))
- ifi30a (IFI30 lysosomal thiol reductase a)
- ifitm1 (interferon induced transmembrane protein 1)
- il13 (interleukin 13)
- il1b (interleukin 1, beta)
- itga6b (integrin subunit alpha 6b)
- itgav (integrin subunit alpha V)
- itgb3a (integrin subunit beta 3a)
- jag1b (jagged canonical Notch ligand 1b)
- jdp2b (Jun dimerization protein 2b)
- jupa (junction plakoglobin a)
- kitlga (kit ligand a)
- klf2b (KLF transcription factor 2b)
- klf4 (KLF transcription factor 4)
- loxa (lysyl oxidase a)
- lum (lumican)
- lyn (LYN proto-oncogene, Src family tyrosine kinase)
- mmp14a (matrix metallopeptidase 14a (membrane-inserted))
- mmp14b (matrix metallopeptidase 14b (membrane-inserted))
- mmp2 (matrix metallopeptidase 2)
- mmp9 (matrix metallopeptidase 9)
- mtmr8 (myotubularin related protein 8)
- mvp (major vault protein)
- myo1cb (myosin Ic, paralog b)
- myo5b (myosin VB)
- net1 (neuroepithelial cell transforming 1)
- notch2 (notch receptor 2)
- nox1 (NADPH oxidase 1)
- optn (optineurin)
- osr1 (odd-skipped related transcription factor 1)
- piezo1 (piezo type mechanosensitive ion channel component 1 (Er blood group))
- pitpnaa (phosphatidylinositol transfer protein, alpha a)
- pkp2 (plakophilin 2)
- pmaip1 (phorbol-12-myristate-13-acetate-induced protein 1)
- ptges (prostaglandin E synthase)
- ptgs2a (prostaglandin-endoperoxide synthase 2a)
- pvalb7 (parvalbumin 7)
- rbp4 (retinol binding protein 4, plasma)
- rbp7a (retinol binding protein 7a, cellular)
- rgs2 (regulator of G protein signaling 2)
- rhbg (Rh family B glycoprotein)
- runx2b (RUNX family transcription factor 2b)
- runx3 (RUNX family transcription factor 3)
- scinla (scinderin like a)
- scinlb (scinderin like b)
- slc12a10.2 (solute carrier family 12 member 10, tandem duplicate 2)
- slc26a2 (solute carrier family 26 member 2)
- slc7a7 (solute carrier family 7 member 7)
- spint1a (serine peptidase inhibitor, Kunitz type 1 a)
- st14a (ST14 transmembrane serine protease matriptase a)
- stat3 (signal transducer and activator of transcription 3 (acute-phase response factor))
- tfap2c (transcription factor AP-2 gamma (activating enhancer binding protein 2 gamma))
- tgfb1a (transforming growth factor, beta 1a)
- tnfrsf1a (tumor necrosis factor receptor superfamily, member 1a)
- tp63 (tumor protein p63)
- twist3 (twist3)
- upk3b (uroplakin 3b)
- vegfaa (vascular endothelial growth factor Aa)
- wt1a (WT1 transcription factor a)
